Neural cells, Hippocampus
Macaca mulatta, singleCellBase

Subtypes: Nascent migrating neurons
Papers: Spatiotemporal transcriptomic divergence across Human and macaque brain development
Tissue: Hippocampus

Markers, PMID 30545855 (1):
- DCX (doublecortin)
